negative regulation of insulin receptor signaling pathway
Gallus gallus, Gene Ontology annotations

Any process that stops, prevents, or reduces the frequency, rate or extent of insulin receptor signaling.

Identifier: GO:0046627
Synonyms: down regulation of insulin receptor signaling pathway; down-regulation of insulin receptor signaling pathway; downregulation of insulin receptor signaling pathway; negative regulation of insulin receptor signalling pathway
Parent terms: is a negative regulation of signal transduction; is a regulation of insulin receptor signaling pathway; is a negative regulation of cellular response to insulin stimulus
Regulates: negatively regulates insulin receptor signaling pathway
Aspect: biological process
Evidence codes: IBA biological aspect of ancestor; IEA electronic annotation

Genes annotated directly (4):
- GRB10 (growth factor receptor bound protein 10): involved in, IBA; IEA
- GRB14 (growth factor receptor bound protein 14): involved in, IBA; IEA
- INPP5K (inositol polyphosphate-5-phosphatase K): involved in, IBA; IEA
- TNS2 (tensin 2): involved in, IBA

Genes annotated directly: involved in, IEA (12):
ENPP1, FBXW8, KANK1, MSTN, PID1, PIP4K2A, PIP4K2C, PRKCQ, PRKCZ, PTPRE, RBX1, RPS6KB1

Shown not to apply (1):
- GRB7 (growth factor receptor bound protein 7): involved in, IBA
